# regulation of neural precursor cell proliferation (GO:2000177)

Organism: Rattus norvegicus
Source: miEAA, GO Annotations indirect mature

microRNAs (5):
rno-miR-132-3p rno-miR-212-3p rno-miR-133a-5p rno-miR-19b-3p rno-miR-141-3p
